# RBM23

Organism: Homo sapiens
Source: miEAA, miRTarBase mature

microRNAs (153):
hsa-let-7a-2-3p hsa-let-7c-3p hsa-let-7g-3p hsa-miR-1207-5p hsa-miR-122-5p hsa-miR-1227-5p hsa-miR-1267 hsa-miR-1273c hsa-miR-1277-5p hsa-miR-128-1-5p hsa-miR-128-2-5p hsa-miR-1299 hsa-miR-130a-3p hsa-miR-130b-3p hsa-miR-138-2-3p hsa-miR-143-5p hsa-miR-148a-3p hsa-miR-148b-3p hsa-miR-152-3p hsa-miR-1825 hsa-miR-1827 hsa-miR-190a-3p hsa-miR-198 hsa-miR-203b-3p hsa-miR-2116-3p
hsa-miR-2682-5p hsa-miR-301a-3p hsa-miR-301b-3p hsa-miR-3135b hsa-miR-3136-5p hsa-miR-3173-3p hsa-miR-3187-3p hsa-miR-324-5p hsa-miR-330-3p hsa-miR-34b-5p hsa-miR-3611 hsa-miR-3612 hsa-miR-3616-5p hsa-miR-3652 hsa-miR-3663-5p hsa-miR-3666 hsa-miR-3667-3p hsa-miR-367-5p hsa-miR-3675-5p hsa-miR-3679-3p hsa-miR-371a-5p hsa-miR-371b-5p hsa-miR-372-5p hsa-miR-373-5p hsa-miR-377-3p
hsa-miR-3924 hsa-miR-4252 hsa-miR-4295 hsa-miR-4423-5p hsa-miR-4430 hsa-miR-4432 hsa-miR-4434 hsa-miR-4435 hsa-miR-4439 hsa-miR-4446-5p hsa-miR-4457 hsa-miR-4477a hsa-miR-4486 hsa-miR-449c-5p hsa-miR-4513 hsa-miR-4516 hsa-miR-4531 hsa-miR-454-3p hsa-miR-4635 hsa-miR-4638-5p hsa-miR-4649-5p hsa-miR-4661-3p hsa-miR-4671-3p hsa-miR-4672 hsa-miR-4676-5p
hsa-miR-4694-3p hsa-miR-4695-5p hsa-miR-4696 hsa-miR-4698 hsa-miR-4701-5p hsa-miR-4736 hsa-miR-4738-3p hsa-miR-4755-3p hsa-miR-4755-5p hsa-miR-4763-3p hsa-miR-4782-5p hsa-miR-4793-3p hsa-miR-4795-5p hsa-miR-493-5p hsa-miR-5006-3p hsa-miR-501-5p hsa-miR-5011-5p hsa-miR-504-3p hsa-miR-508-5p hsa-miR-516b-5p hsa-miR-5193 hsa-miR-5196-3p hsa-miR-520a-5p hsa-miR-520d-5p hsa-miR-524-5p
hsa-miR-525-5p hsa-miR-539-5p hsa-miR-548s hsa-miR-5582-5p hsa-miR-561-3p hsa-miR-5680 hsa-miR-5698 hsa-miR-5703 hsa-miR-5706 hsa-miR-573 hsa-miR-575 hsa-miR-576-3p hsa-miR-588 hsa-miR-590-3p hsa-miR-6077 hsa-miR-6128 hsa-miR-6131 hsa-miR-616-5p hsa-miR-623 hsa-miR-6499-3p hsa-miR-650 hsa-miR-6501-5p hsa-miR-6508-3p hsa-miR-6512-3p hsa-miR-652-5p
hsa-miR-661 hsa-miR-6720-5p hsa-miR-6729-5p hsa-miR-6734-3p hsa-miR-6741-3p hsa-miR-6762-5p hsa-miR-6768-5p hsa-miR-6790-3p hsa-miR-6807-5p hsa-miR-6812-3p hsa-miR-6821-3p hsa-miR-6832-3p hsa-miR-6840-5p hsa-miR-6845-5p hsa-miR-6849-3p hsa-miR-6855-3p hsa-miR-6857-3p hsa-miR-6891-5p hsa-miR-7-5p hsa-miR-7150 hsa-miR-7158-3p hsa-miR-744-3p hsa-miR-766-3p hsa-miR-7844-5p hsa-miR-8485
hsa-miR-875-3p hsa-miR-93-5p hsa-miR-939-3p
